Gene set: KRT79
Species: Homo sapiens
Database: Harmonizome dataset Pathway Commons Protein-Protein Interactions
Description: keratin 79, type II. Keratins are intermediate filament proteins responsible for the structural integrity of epithelial cells and are subdivided into epithelial keratins and hair keratins. This gene encodes an epithelial keratin that is expressed in skeletal muscle, skin and scalp. The type II keratins are clustered in a region of chromosome 12q13.[provided by RefSeq, Jun 2009] (NCBI Entrez Gene Database, 338785)
Link: http://www.ncbi.nlm.nih.gov/gene/338785
Set type: interacting protein
Association: protein-protein associations from low-throughput or high-throughput protein-protein interaction data
Measurement: association by data aggregation

Genes (33):
- HIVEP2 (HIVEP zinc finger 2)
- PRKACA (protein kinase cAMP-activated catalytic subunit alpha)
- NRDC (nardilysin convertase)
- BORA (BORA aurora kinase A activator)
- TUBGCP2 (tubulin gamma complex component 2)
- AP2M1 (adaptor related protein complex 2 subunit mu 1)
- BTRC (beta-transducin repeat containing E3 ubiquitin protein ligase)
- CLPX (caseinolytic mitochondrial matrix peptidase chaperone subunit X)
- OGT (O-linked N-acetylglucosamine (GlcNAc) transferase)
- FBXW11 (F-box and WD repeat domain containing 11)
- UBC (ubiquitin C)
- USP47 (ubiquitin specific peptidase 47)
- HIVEP1 (HIVEP zinc finger 1)
- SERPINB4 (serpin family B member 4)
- CUL1 (cullin 1)
- BAG3 (BAG cochaperone 3)
- CBL (Cbl proto-oncogene)
- PIK3R2 (phosphoinositide-3-kinase regulatory subunit 2)
- SIRT1 (sirtuin 1)
- KEAP1 (kelch like ECH associated protein 1)
- APC (APC regulator of Wnt signaling pathway)
- CDC34 (cell division cycle 34, ubiquitin conjugating enzyme)
- GPRASP2 (G protein-coupled receptor associated sorting protein 2)
- EPS15 (epidermal growth factor receptor pathway substrate 15)
- COPS4 (COP9 signalosome subunit 4)
- LGR4 (leucine rich repeat containing G protein-coupled receptor 4)
- CRK (CRK proto-oncogene, adaptor protein)
- INPPL1 (inositol polyphosphate phosphatase like 1)
- SUN2 (Sad1 and UNC84 domain containing 2)
- NUDC (nuclear distribution C, dynein complex regulator)
- UBASH3B (ubiquitin associated and SH3 domain containing B)
- TUBGCP3 (tubulin gamma complex component 3)
- CDC25A (cell division cycle 25A)
